Relations of Homo sapiens ZPR1 in MSigDB transcription factor motif sets, through Pathway Commons

ZPR1 has its expression controlled by EBF2; ELK1; MEIS1.